Gene set: HNRNPA1
Species: Homo sapiens
Database: Enrichr library huMAP
Set type: proteins that physically interact with the named protein or belong to its complex
Resource: http://proteincomplexes.org/

Genes (19):
- HNRNPL (heterogeneous nuclear ribonucleoprotein L)
- ILF3 (interleukin enhancer binding factor 3)
- HNRNPF (heterogeneous nuclear ribonucleoprotein F)
- HNRNPH2 (heterogeneous nuclear ribonucleoprotein H2)
- ADAR (adenosine deaminase RNA specific)
- SYNCRIP (synaptotagmin binding cytoplasmic RNA interacting protein)
- HNRNPH1 (heterogeneous nuclear ribonucleoprotein H1)
- HNRNPAB (heterogeneous nuclear ribonucleoprotein A/B)
- HNRNPK (heterogeneous nuclear ribonucleoprotein K)
- HNRNPA2B1 (heterogeneous nuclear ribonucleoprotein A2/B1)
- ZNF326 (zinc finger protein 326)
- HNRNPH3 (heterogeneous nuclear ribonucleoprotein H3)
- ACLY (ATP citrate lyase)
- HNRNPA3 (heterogeneous nuclear ribonucleoprotein A3)
- RBM3 (RNA binding motif protein 3)
- EIF4H (eukaryotic translation initiation factor 4H)
- PPWD1 (peptidylprolyl isomerase domain and WD repeat containing 1)
- HNRNPA1L2 (heterogeneous nuclear ribonucleoprotein A1 like 2)
- SAFB (scaffold attachment factor B)
